Organism: Homo sapiens
Source: Harmonizome dataset GeneRIF Biological Term Annotations
Set type: biological term
Association: gene-biological term associations from literature-supported statements describing functions of genes
Measurement: association by literature curation

Genes (8):
STK11, MIR93, MIR198, MIR98, SUFU, ABL1, MIR378A, TUSC2

Gene set: fus1
